# endoplasmic reticulum-Golgi intermediate compartment (GO:0005793)

Organism: Danio rerio
Source: FishEnrichr library GO Cellular Component 2018
Set type: genes annotated to a Gene Ontology cellular component

Genes (27):
- arfgap2 (ARF GTPase activating protein 2)
- arfgap3 (ARF GTPase activating protein 3)
- atp2a1 (ATPase sarcoplasmic/endoplasmic reticulum Ca2+ transporting 1)
- copg2 (coat protein complex I subunit gamma 2)
- ergic1 (endoplasmic reticulum-golgi intermediate compartment 1)
- gnpnat1 (glucosamine-phosphate N-acetyltransferase 1)
- lamp5 (lysosome associated membrane protein 5)
- lman1 (lectin, mannose binding 1)
- lman2 (lectin, mannose binding 2)
- lman2lb (lectin, mannose binding 2 like b)
- mppe1 (metallophosphoesterase 1)
- prom1a (prominin 1a)
- sec22ba (SEC22 homolog B, vesicle trafficking protein a)
- sec22bb (SEC22 homolog B, vesicle trafficking protein b)
- si:ch211-255i20
- tmed10 (transmembrane p24 trafficking protein 10)
- tmed1a (transmembrane p24 trafficking protein 1a)
- tmed1b (transmembrane p24 trafficking protein 1b)
- tmed2 (transmembrane p24 trafficking protein 2)
- tmed3 (transmembrane p24 trafficking protein 3)
- tmed4 (transmembrane p24 trafficking protein 4)
- tmed5 (transmembrane p24 trafficking protein 5)
- tmed6 (transmembrane p24 trafficking protein 6)
- tmed7 (transmembrane p24 trafficking protein 7)
- tmed9 (transmembrane p24 trafficking protein 9)
- yif1a (Yip1 interacting factor homolog A (S. cerevisiae))
- yif1b (Yip1 interacting factor homolog B (S. cerevisiae))
